ATPase-coupled monoatomic cation transmembrane transporter activity
Bos taurus, Gene Ontology annotations

Enables the transfer of a solute or solutes from one side of a membrane to the other according to the reaction: ATP + H2O + cation(out) = ADP + phosphate + cation(in).

Identifier: GO:0019829
Synonyms: ATP-dependent cation transmembrane transporter activity; cation-transporting ATPase activity
Parent terms: is a monoatomic cation transmembrane transporter activity; is a active monoatomic ion transmembrane transporter activity; is a ATPase-coupled transmembrane transporter activity
Child terms with annotated genes: P-type calcium transporter activity (8); P-type cadmium transporter activity (1); P-type proton-exporting transporter activity (2); P-type sodium transporter activity (4); P-type potassium transmembrane transporter activity (6); proton-transporting ATPase activity, rotational mechanism (25); P-type monovalent copper transporter activity (2); P-type manganese transporter activity (1)
Aspect: molecular function
Evidence codes: IEA electronic annotation

Genes annotated directly: enables, IEA (9):
ABCC8 ATP13A2 ATP13A3 ATP13A4 ATP13A5 ATP1A2 ATP1A4 ATP7A ATP7B

Further genes annotated to more specific terms (37):
- TCIRG1 (T cell immune regulator 1, ATPase H+ transporting V0 subunit a3)
- ATP6V0A4 (ATPase H+ transporting V0 subunit a4)
- ATP1A3 (ATPase Na+/K+ transporting subunit alpha 3)
- G3MZB6
- ATP6V1B2 (ATPase H+ transporting V1 subunit B2)
- ATP2C1 (ATPase secretory pathway Ca2+ transporting 1)
- ATP2B2 (ATPase plasma membrane Ca2+ transporting 2)
- ATP6V0E1 (ATPase H+ transporting V0 subunit e1)
- ATP2B4 (ATPase plasma membrane Ca2+ transporting 4)
- ATP6V1C1 (ATPase H+ transporting V1 subunit C1)
- ATP6V1F (ATPase H+ transporting V1 subunit F)
- ATP6V1A (ATPase H+ transporting V1 subunit A)
- ATP6V1E2 (ATPase H+ transporting V1 subunit E2)
- LOC101905465 (V-type proton ATPase subunit e 1-like)
- ATP2A1 (ATPase sarcoplasmic/endoplasmic reticulum Ca2+ transporting 1)
- ATP6V1H (ATPase H+ transporting V1 subunit H)
- ATP6V0B (ATPase H+ transporting V0 subunit b)
- ATP2A3 (ATPase sarcoplasmic/endoplasmic reticulum Ca2+ transporting 3)
- ATP6V1G1 (ATPase H+ transporting V1 subunit G1)
- ATP6V1D (ATPase H+ transporting V1 subunit D)
- ATP6V1G2 (ATPase H+ transporting V1 subunit G2)
- ATP6V0D1 (ATPase H+ transporting V0 subunit d1)
- ATP6V1E1 (ATPase H+ transporting V1 subunit E1)
- ATP6V0A2 (ATPase H+ transporting V0 subunit a2)
- ATP6V0A1 (ATPase H+ transporting V0 subunit a1)
- ATP2C2 (ATPase secretory pathway Ca2+ transporting 2)
- ATP2B1 (ATPase plasma membrane Ca2+ transporting 1)
- ATP6V0E2 (ATPase H+ transporting V0 subunit e2)
- ATP12A (ATPase H+/K+ transporting non-gastric alpha2 subunit)
- ATP6V1C2 (ATPase H+ transporting V1 subunit C2)
- ATP6V0D2 (ATPase H+ transporting V0 subunit d2)
- ATP4A (ATPase H+/K+ transporting subunit alpha)
- ATP6V1B1 (ATPase H+ transporting V1 subunit B1)
- ATP2A2 (ATPase sarcoplasmic/endoplasmic reticulum Ca2+ transporting 2)
- ATP6V1G3 (ATPase H+ transporting V1 subunit G3)
- ATP1A1 (ATPase Na+/K+ transporting subunit alpha 1)
- ATP6V0C (ATPase H+ transporting V0 subunit c)
